Organism: Rattus norvegicus
Source: Rat Genome Database, Mammalian Phenotype annotations

Genes whose perturbation gives this phenotype (1):
- Ahr (aryl hydrocarbon receptor): PMID:23859880

Phenotype: abnormal kidney medullary ray morphology
any structural anomaly in the center of a renal, cortical lobule, consisting of the ascending or descending limbs of the loop of Henle or of the collecting tubules; medullary rays are regions where parallel arrays of straight tubules travel perpendicular to the capsule and extend from the cortex to the medulla
Identifier: MP:0011347
Synonyms: abnomal kidney cortical medullary ray morphology; abnormal Ferrein's pyramid morphology; abnormal renal medullary ray morphology
Parent terms: is a abnormal kidney cortex morphology
